Organism: Homo sapiens
Source: Enrichr library Rummagene transcription factors
Set type: gene sets mined from supplementary tables of open-access papers
Resource: https://rummagene.com/

Genes (55):
OAF, TLCD1, EVA1B, NID1, FKBP9, ANGPT2, IGFBP4, EDNRB, NR4A1, EGFL8, MATN4, NDRG1, TIMP3, EGR2, GPM6B, PLEKHB1, FABP7, FXYD1, PTPRZ1, PBXIP1, ELL, EPAS1, ZCCHC24, MMD2, FBLN5,
METRN, COTL1, APOE, PDLIM4, SOX2, LGI4, SERPINH1, RCN3, COL1A1, INPP5A, RDH5, COL5A3, DAAM2, CRYAB, MYL9, SLC43A3, ATP1B2, KCNJ10, PLPP3, FBLN2, SPARC, LAMA4, SERPINE2, ARC, RGCC,
LAMC1, MDK, CD81, PLP1, EFEMP2

Gene set: PMC7940623-41467 2021 21725 MOESM11 ESM.xlsx-Extended Data Table 9 regulons-EGR2 Extended EGR2
Study: PMC7940623
